Organism: Mus musculus
Source: Gene Ontology annotations
Aspect: molecular function
Evidence codes: IBA biological aspect of ancestor; IDA direct assay; IEA electronic annotation; ISO sequence orthology; ISS sequence or structural similarity

Genes annotated directly (3):
- Plod1: enables, IEA; ISS; IBA; ISO
- Plod2: enables, IEA; IBA; ISO
- Plod3: enables, IDA PMID:16447251; IDA PMID:16467571; IEA; IBA; 1 more | involved in, IDA PMID:16447251

GO term: procollagen-lysine 5-dioxygenase activity
Catalysis of the reaction: L-lysyl-[collagen] + 2-oxoglutarate + O2 = (5R)-5-hydroxy-L-lysyl-[collagen] + succinate + CO2.
Identifier: GO:0008475
Parent terms: is a 2-oxoglutarate-dependent dioxygenase activity; is a catalytic activity, acting on a protein
